# regulation of neurotransmitter receptor localization to postsynaptic specialization membrane

Organism: Rattus norvegicus
Source: Gene Ontology annotations
Aspect: biological process
Evidence codes: EXP inferred from experiment; IBA biological aspect of ancestor; IDA direct assay; IEA electronic annotation; IEP expression pattern; IMP mutant phenotype; ISO sequence orthology

Any process that modulates the frequency, rate or extent of neurotransmitter receptor localization to postsynaptic specialization membrane.

Genes annotated directly (16):
- Gpc4 (glypican 4): involved in, IDA (occurs in glutamatergic synapse; occurs in retina) PMID:22722203; IDA (occurs in glutamatergic synapse; occurs in hippocampal formation) PMID:22722203; IMP (occurs in glutamatergic synapse; occurs in retina) PMID:22722203; IMP (occurs in glutamatergic synapse; occurs in hippocampal formation) PMID:22722203
- Neto1 (neuropilin and tolloid like 1): involved in, IBA
- Epb41l3 (erythrocyte membrane protein band 4.1-like 3): involved in, IDA (occurs in glutamatergic synapse; occurs in hippocampal formation) PMID:19796685; IMP (occurs in glutamatergic synapse; occurs in hippocampal formation) PMID:19796685
- Neto2 (neuropilin and tolloid like 2): involved in, IDA (occurs in glutamatergic synapse; occurs in hippocampal formation) PMID:28717010; IMP (occurs in glutamatergic synapse; occurs in hippocampal formation) PMID:28717010; IBA
- Camk2a (calcium/calmodulin-dependent protein kinase II alpha): involved in, IDA (occurs in glutamatergic synapse; occurs in hippocampal formation) PMID:12202034; IMP (occurs in glutamatergic synapse; occurs in hippocampal formation) PMID:12202034
- Kalrn (kalirin, RhoGEF kinase): involved in, IDA (occurs in glutamatergic synapse; occurs in cerebral cortex) PMID:18031682; IMP (occurs in glutamatergic synapse; occurs in cerebral cortex) PMID:18031682
- Prkcz (protein kinase C, zeta): involved in, IDA (occurs in Schaffer collateral - CA1 synapse) PMID:18667614; IDA (occurs in glutamatergic synapse; occurs in hippocampal formation) PMID:18667614; IMP (occurs in Schaffer collateral - CA1 synapse) PMID:18667614; IMP (occurs in glutamatergic synapse; occurs in hippocampal formation) PMID:18667614
- Cyld (CYLD lysine 63 deubiquitinase): involved in, IDA (occurs in glutamatergic synapse; occurs in hippocampal formation) PMID:28973854; IMP (occurs in glutamatergic synapse; occurs in hippocampal formation) PMID:28973854
- Exoc4 (exocyst complex component 4): involved in, IDA PMID:12738960; IMP PMID:12738960
- Magi2 (membrane associated guanylate kinase, WW and PDZ domain containing 2): involved in, IDA (occurs in glutamatergic synapse; occurs in hippocampal formation) PMID:22593065; IMP (occurs in glutamatergic synapse; occurs in hippocampal formation) PMID:22593065
- Gsk3b (glycogen synthase kinase 3 beta): involved in, IDA (occurs in Schaffer collateral - CA1 synapse) PMID:23864697; IDA (occurs in glutamatergic synapse; occurs in hippocampal formation) PMID:23864697; IMP (occurs in Schaffer collateral - CA1 synapse) PMID:23864697; IMP (occurs in glutamatergic synapse; occurs in hippocampal formation) PMID:23864697
- Ghsr (growth hormone secretagogue receptor): involved in, EXP (occurs in glutamatergic synapse; occurs in hippocampal formation) PMID:24367106; IDA (occurs in glutamatergic synapse; occurs in hippocampal formation) PMID:24367106; IEP (occurs in glutamatergic synapse; occurs in hippocampal formation) PMID:24367106
- Gpc6 (glypican 6): involved in, IDA (occurs in glutamatergic synapse; occurs in retina) PMID:22722203; IMP (occurs in glutamatergic synapse; occurs in retina) PMID:22722203; IBA
- Rapgef4 (Rap guanine nucleotide exchange factor 4): involved in, IDA (occurs in glutamatergic synapse; occurs in cerebral cortex) PMID:19734897; IMP (occurs in glutamatergic synapse; occurs in cerebral cortex) PMID:19734897
- Olfm1 (olfactomedin 1): involved in, EXP PMID:30067977; IDA PMID:30067977
- Map2k1 (mitogen activated protein kinase kinase 1): involved in, EXP (occurs in glutamatergic synapse; occurs in hippocampal formation) PMID:12202034; IDA (occurs in glutamatergic synapse; occurs in hippocampal formation) PMID:12202034

Genes annotated directly: involved in, ISO (8):
Hras Gabarap Ogt Tnik Kif2c Traf6 Adam10 Cacna2d2

Genes annotated directly: involved in, IEA; ISO (6):
Dag1, Iqsec2, Nbea, Rap1a, Tmem108, Vps26b

Identifier: GO:0098696
Parent terms: is a regulation of biological quality; is a regulation of protein localization to synapse; is a regulation of receptor localization to synapse; is a regulation of protein localization to cell periphery; is a regulation of protein localization to membrane
Regulates: regulates neurotransmitter receptor localization to postsynaptic specialization membrane
